# R8 cell development

Organism: Drosophila melanogaster
Source: Gene Ontology annotations
Aspect: biological process
Evidence codes: IEA electronic annotation; IGI genetic interaction; IMP mutant phenotype

The process whose specific outcome is the progression of the R8 photoreceptor over time, from its formation to the mature structure. The R8 photoreceptor is the founding receptor of each ommatidium.

Genes annotated directly (12):
- Pez (Pez): involved in, IGI with pyd PMID:34748546
- Mer (Merlin): involved in, IGI with wts, kibra PMID:34748546
- kibra (kibra): involved in, IGI with wts, sav, wts, Mer PMID:34748546
- CadN2 (Cadherin-N2): involved in, IMP PMID:17320070; IEA
- yki (yorkie): involved in, IMP PMID:34748546
- pyd (polychaetoid): involved in, IGI with wts, kibra PMID:34748546
- sav (salvador): involved in, IGI with wts, kibra PMID:34748546
- wts (warts): involved in, IGI with sav, kibra, Mer, kibra PMID:34748546
- Vps4 (Vacuolar protein sorting 4): involved in, IMP PMID:25790850
- CadN (Cadherin-N): involved in, IMP PMID:17320070; IMP PMID:18400161; IEA
- seq (sequoia): involved in, IMP PMID:18978776
- Su(dx) (Suppressor of deltex): involved in, IGI with pyd (part of R8 cell development) PMID:34748546

Identifier: GO:0045463
Parent terms: is a compound eye photoreceptor development; part of R8 cell differentiation
